Organism: Homo sapiens
Source: TFLink, small- and large-scale evidence

Targets (46):
RHBDF1, TMEM125, UBC, ITGB3BP, LRP6, ZCCHC2, ATP1A3, CLDN2, MTBP, MRPL13, RAB11A, EFCAB7, MOCS3, SMG6, AP1G1, IRF2BP2, RNF148, MRPL51, LRRC23, TMEM248, PCNA, HOXA3, KAT5, RPL17, BRI3,
CIC, PPARG, UBE3B, COQ10B, CHD2, STARD5, NR2F1, CCNI, VDR, KCTD10, POSTN, TECPR1, DSC2, PTGS2, KRT20, DPM1, RPL17-C18orf32, HDAC7, ADA, NCAPD2, TBP

Transcription factor: CDX1 (caudal type homeobox 1)
